Organism: Homo sapiens
Source: Harmonizome dataset NURSA Protein Complexes
Set type: protein complex
Association: protein-protein complex associations by identification of protein in complex recovered using IP-MS
Measurement: protein complex by immuno-precipitation followed by mass spectrometry

Genes (92):
- LDHA (lactate dehydrogenase A)
- YWHAZ (tyrosine 3-monooxygenase/tryptophan 5-monooxygenase activation protein zeta)
- TUBB2A (tubulin beta 2A class IIa)
- EIF4A2 (eukaryotic translation initiation factor 4A2)
- TRIP13 (thyroid hormone receptor interactor 13)
- TUBA1C (tubulin alpha 1c)
- EIF4A1 (eukaryotic translation initiation factor 4A1)
- ACTG1 (actin gamma 1)
- DCD (dermcidin)
- PCBP2 (poly(rC) binding protein 2)
- UBAP2L (ubiquitin associated protein 2 like)
- COPZ1 (coat protein complex I subunit zeta 1)
- TUBA4A (tubulin alpha 4a)
- PCBP3 (poly(rC) binding protein 3)
- PRDX1 (peroxiredoxin 1)
- HSPA2 (heat shock protein family A (Hsp70) member 2)
- CTTN (cortactin)
- PPIA (peptidylprolyl isomerase A)
- PGK1 (phosphoglycerate kinase 1)
- HIP1R (huntingtin interacting protein 1 related)
- TUBB6 (tubulin beta 6 class V)
- CCAR2 (cell cycle and apoptosis regulator 2)
- CLASP2 (cytoplasmic linker associated protein 2)
- CCT7 (chaperonin containing TCP1 subunit 7)
- TRIM21 (tripartite motif containing 21)
- HSPA8 (heat shock protein family A (Hsp70) member 8)
- TUBA3E (tubulin alpha 3e)
- HNRNPK (heterogeneous nuclear ribonucleoprotein K)
- UBA52 (ubiquitin A-52 residue ribosomal protein fusion product 1)
- EEF1A2 (eukaryotic translation elongation factor 1 alpha 2)
- HSPA6 (heat shock protein family A (Hsp70) member 6)
- PRPH (peripherin)
- HSPA1B (heat shock protein family A (Hsp70) member 1B)
- HSPA1L (heat shock protein family A (Hsp70) member 1 like)
- SETMAR (SET and mariner transposase domain methyltransferase)
- PFN1 (profilin 1)
- EPRS1 (glutamyl-prolyl-tRNA synthetase 1)
- FTH1 (ferritin heavy chain 1)
- DIAPH1 (diaphanous related formin 1)
- GAPDH (glyceraldehyde-3-phosphate dehydrogenase)
- TPI1 (triosephosphate isomerase 1)
- HSPB1 (heat shock protein family B (small) member 1)
- TUBB (tubulin beta class I)
- SEC16A (SEC16 homolog A, endoplasmic reticulum export factor)
- TP53BP1 (tumor protein p53 binding protein 1)
- HSPA5 (heat shock protein family A (Hsp70) member 5)
- SHMT1 (serine hydroxymethyltransferase 1)
- SHMT2 (serine hydroxymethyltransferase 2)
- NME1-NME2 (NME1-NME2 readthrough)
- RARS1 (arginyl-tRNA synthetase 1)
- EEF1A1 (eukaryotic translation elongation factor 1 alpha 1)
- ENO1 (enolase 1)
- HSP90AB1 (heat shock protein 90 alpha family class B member 1)
- LGALS3 (galectin 3)
- PLIN3 (perilipin 3)
- NDRG1 (N-myc downstream regulated 1)
- PRDX6 (peroxiredoxin 6)
- STIP1 (stress induced phosphoprotein 1)
- ACTG2 (actin gamma 2, smooth muscle)
- PCMT1 (protein-L-isoaspartate (D-aspartate) O-methyltransferase)
- LMNA (lamin A/C)
- YWHAG (tyrosine 3-monooxygenase/tryptophan 5-monooxygenase activation protein gamma)
- CCT6A (chaperonin containing TCP1 subunit 6A)
- VIM (vimentin)
- HSPD1 (heat shock protein family D (Hsp60) member 1)
- ALDOA (aldolase, fructose-bisphosphate A)
- CCT4 (chaperonin containing TCP1 subunit 4)
- UBQLN1 (ubiquilin 1)
- PEBP1 (phosphatidylethanolamine binding protein 1)
- YWHAE (tyrosine 3-monooxygenase/tryptophan 5-monooxygenase activation protein epsilon)
- PKM (pyruvate kinase M1/2)
- KPNB1 (karyopherin subunit beta 1)
- TRA2A (transformer 2 alpha homolog)
- PHGDH (phosphoglycerate dehydrogenase)
- TOP2A (DNA topoisomerase II alpha)
- CNOT1 (CCR4-NOT transcription complex subunit 1)
- CLIC1 (CLIC family member 1)
- FLNA (filamin A)
- CCT2 (chaperonin containing TCP1 subunit 2)
- AHNAK (AHNAK nucleoprotein)
- CACYBP (calcyclin binding protein)
- HSP90AA1 (heat shock protein 90 alpha family class A member 1)
- DSG1 (desmoglein 1)
- CCT3 (chaperonin containing TCP1 subunit 3)
- EIF3C (eukaryotic translation initiation factor 3 subunit C)
- ANXA1 (annexin A1)
- ANXA2 (annexin A2)
- CCT8 (chaperonin containing TCP1 subunit 8)
- GPI (glucose-6-phosphate isomerase)
- ANXA5 (annexin A5)
- TUBB4B (tubulin beta 4B class IVb)
- TKT (transketolase)

Gene set: BL1835 (CAMK4)
